Organism: Homo sapiens
Source: miEAA, miRTarBase mature

microRNAs (53):
- hsa-miR-1273h-5p
- hsa-miR-150-5p
- hsa-miR-1976
- hsa-miR-302a-3p
- hsa-miR-302b-3p
- hsa-miR-302c-3p
- hsa-miR-302d-3p
- hsa-miR-302e
- hsa-miR-30b-3p
- hsa-miR-30c-1-3p
- hsa-miR-30c-2-3p
- hsa-miR-3122
- hsa-miR-3665
- hsa-miR-3689a-3p
- hsa-miR-3689b-3p
- hsa-miR-3689c
- hsa-miR-372-3p
- hsa-miR-373-3p
- hsa-miR-383-3p
- hsa-miR-3913-5p
- hsa-miR-3922-5p
- hsa-miR-3934-5p
- hsa-miR-4279
- hsa-miR-450a-1-3p
- hsa-miR-4722-3p
- hsa-miR-4731-5p
- hsa-miR-4757-5p
- hsa-miR-498-5p
- hsa-miR-512-3p
- hsa-miR-520a-3p
- hsa-miR-520b-3p
- hsa-miR-520c-3p
- hsa-miR-520d-3p
- hsa-miR-520e-3p
- hsa-miR-5571-5p
- hsa-miR-5589-5p
- hsa-miR-561-5p
- hsa-miR-562
- hsa-miR-5697
- hsa-miR-6511b-5p
- hsa-miR-6513-5p
- hsa-miR-657
- hsa-miR-6727-3p
- hsa-miR-6744-3p
- hsa-miR-6747-3p
- hsa-miR-6778-3p
- hsa-miR-6779-5p
- hsa-miR-6780a-5p
- hsa-miR-6788-5p
- hsa-miR-6811-5p
- hsa-miR-6814-5p
- hsa-miR-6878-3p
- hsa-miR-887-5p

microRNA set: MSRB2
